ST8SIA3
Homo sapiens, miEAA, NPInter mature

microRNAs (4):
hsa-miR-34a-3p, hsa-miR-449b-3p, hsa-miR-449a, hsa-miR-34c-3p
